Organism: Homo sapiens
Source: miEAA, miRTarBase mature

microRNAs (3):
hsa-miR-26b-5p, hsa-miR-425-3p, hsa-miR-92a-3p

microRNA set: PKN1
